Organism: Homo sapiens
Source: GenCC gene-disease validity submissions

Genes (1):
- KCNK9 (potassium two pore domain channel subfamily K member 9): moderate (autosomal dominant, Ambry Genetics); strong (autosomal dominant, Illumina) PMID:15178438 PMID:15781965; strong (autosomal dominant, Labcorp Genetics (formerly Invitae)) PMID:18678320 PMID:24342771; limited (autosomal dominant, G2P); 2 more

Disease: Birk-Barel syndrome
Identifier: MONDO:0012856
